nutrient uptake: decreased (calcium(2+))
Nakaseomyces glabratus CBS 138, Candida Genome Database phenotype annotations

Parent terms: is a nutrient uptake: decreased

Genes whose perturbation gives this phenotype (1):
- ECM7 (Ecm7p): unspecified, haploid, classical genetics PMID:21252230
